Compound: ethoxzolamide
Species: Homo sapiens
Database: DrugCentral

Targets (12):
- CA1 (carbonic anhydrase 1): inhibitor; mechanism of action; pKd 7.85; enzyme
- CA12 (carbonic anhydrase 12): inhibitor; mechanism of action; pKi 7.66; enzyme
- CA13 (carbonic anhydrase 13): inhibitor; mechanism of action; pKd 7.89; enzyme
- CA14 (carbonic anhydrase 14): inhibitor; mechanism of action; pKi 8.6; enzyme
- CA2 (carbonic anhydrase 2): inhibitor; mechanism of action; pKi 9.31; enzyme
- CA3 (carbonic anhydrase 3): inhibitor; mechanism of action; pKi 5.3; enzyme
- CA4 (carbonic anhydrase 4): inhibitor; mechanism of action; pKi 7.03; enzyme
- CA5A (carbonic anhydrase 5A): inhibitor; mechanism of action; pKi 7.6; enzyme
- CA5B (carbonic anhydrase 5B): inhibitor; mechanism of action; pKi 7.72; enzyme
- CA6 (carbonic anhydrase 6): inhibitor; mechanism of action; pKd 7.48; enzyme
- CA7 (carbonic anhydrase 7): inhibitor; mechanism of action; pKd 9.15; enzyme
- CA9 (carbonic anhydrase 9): inhibitor; mechanism of action; pKi 7.47; enzyme
